abnormal hair cycle
Mus musculus (genes given as human orthologs), Harmonizome dataset MPO Gene-Phenotype Associations

aberrant timing of growth and regression of the hair follicles (Mammalian Phenotype Ontology, MP_0000427)

Link: http://www.informatics.jax.org/searches/Phat.cgi?id=MP:0000427
Set type: phenotype
Association: gene-phenotype associations from phenotyping studies of knockout mice
Measurement: association by various assays depending on phenotype

Genes (47):
- MYSM1 (Myb like, SWIRM and MPN domains 1)
- KRT76 (keratin 76)
- TRPC4AP (transient receptor potential cation channel subfamily C member 4 associated protein)
- DSG4 (desmoglein 4)
- TP53 (tumor protein p53)
- BMAL1 (basic helix-loop-helix ARNT like 1)
- CTSV (cathepsin V)
- FARP2 (FERM, ARH/RhoGEF and pleckstrin domain protein 2)
- GATA3 (GATA binding protein 3)
- GFRA1 (GDNF family receptor alpha 1)
- BARX2 (BARX homeobox 2)
- ESR2 (estrogen receptor 2)
- NSUN2 (NOP2/Sun RNA methyltransferase 2)
- KSR1 (kinase suppressor of ras 1)
- ITPR3 (inositol 1,4,5-trisphosphate receptor type 3)
- DGAT1 (diacylglycerol O-acyltransferase 1)
- MAGED1 (MAGE family member D1)
- DSG3 (desmoglein 3)
- RASSF9 (Ras association domain family member 9)
- PRLR (prolactin receptor)
- RGN (regucalcin)
- FGF5 (fibroblast growth factor 5)
- TMEM79 (transmembrane protein 79)
- LRIG1 (leucine rich repeats and immunoglobulin like domains 1)
- LYST (lysosomal trafficking regulator)
- RAD18 (RAD18 E3 ubiquitin protein ligase)
- NTF4 (neurotrophin 4)
- NF1 (neurofibromin 1)
- ZDHHC13 (zDHHC palmitoyltransferase 13)
- ZDHHC21 (zDHHC palmitoyltransferase 21)
- TRPV1 (transient receptor potential cation channel subfamily V member 1)
- KRT17 (keratin 17)
- C8orf44-SGK3 (C8orf44-SGK3 readthrough)
- MYO6 (myosin VI)
- SCD (stearoyl-CoA desaturase)
- CYBC1 (cytochrome b-245 chaperone 1)
- MPZL3 (myelin protein zero like 3)
- BDNF (brain derived neurotrophic factor)
- CLOCK (clock circadian regulator)
- HR (HR lysine demethylase and nuclear receptor corepressor)
- EDAR (ectodysplasin A receptor)
- GFRA2 (GDNF family receptor alpha 2)
- PFKL (phosphofructokinase, liver type)
- EGFR (epidermal growth factor receptor)
- MSX2 (msh homeobox 2)
- LMNA (lamin A/C)
- TBK1 (TANK binding kinase 1)
